Acute myeloblastic leukemia type 2
Homo sapiens, Enrichr library Rare Diseases AutoRIF Gene Lists

Set type: genes associated with a disease
Resource: https://amp.pharm.mssm.edu/geneshot/

Genes (107):
- ABCG2 (ATP binding cassette subfamily G member 2 (JR blood group))
- ABL1 (ABL proto-oncogene 1, non-receptor tyrosine kinase)
- ARHGEF1 (Rho guanine nucleotide exchange factor 1)
- ASXL1 (ASXL transcriptional regulator 1)
- BAD (BCL2 associated agonist of cell death)
- BAX (BCL2 associated X, apoptosis regulator)
- BCL2 (BCL2 apoptosis regulator)
- BCL2L1 (BCL2 like 1)
- BCR (BCR activator of RhoGEF and GTPase)
- BIRC5 (baculoviral IAP repeat containing 5)
- CA2 (carbonic anhydrase 2)
- CASP3 (caspase 3)
- CASP8 (caspase 8)
- CBFB (core-binding factor subunit beta)
- CBL (Cbl proto-oncogene)
- CD14 (CD14 molecule)
- CD19 (CD19 molecule)
- CD2 (CD2 molecule)
- CD33 (CD33 molecule)
- CD34 (CD34 molecule)
- CD36 (CD36 molecule (CD36 blood group))
- CD38 (CD38 molecule)
- CD4 (CD4 molecule)
- CD44 (CD44 molecule (IN blood group))
- CD5 (CD5 molecule)
- CD7 (CD7 molecule)
- CD80 (CD80 molecule)
- CD86 (CD86 molecule)
- CDKN1A (cyclin dependent kinase inhibitor 1A)
- CDKN2A (cyclin dependent kinase inhibitor 2A)
- CEBPA (CCAAT enhancer binding protein alpha)
- CR1 (complement C3b/C4b receptor 1 (Knops blood group))
- CR2 (complement C3d receptor 2)
- CSF3R (colony stimulating factor 3 receptor)
- DNMT3A (DNA methyltransferase 3 alpha)
- EFS (embryonal Fyn-associated substrate)
- EPO (erythropoietin)
- ERG (ETS transcription factor ERG)
- ETV6 (ETS variant transcription factor 6)
- EZH2 (enhancer of zeste 2 polycomb repressive complex 2 subunit)
- F3 (coagulation factor III, tissue factor)
- FAS (Fas cell surface death receptor)
- FGFR1 (fibroblast growth factor receptor 1)
- FLT3 (fms related receptor tyrosine kinase 3)
- GAL (galanin and GMAP prepropeptide)
- GALE (UDP-galactose-4-epimerase)
- GAN (gigaxonin)
- GATA1 (GATA binding protein 1)
- GATA2 (GATA binding protein 2)
- GPI (glucose-6-phosphate isomerase)
- GRB2 (growth factor receptor bound protein 2)
- HLA-A (major histocompatibility complex, class I, A)
- HOXA9 (homeobox A9)
- ICAM1 (intercellular adhesion molecule 1)
- IDH1 (isocitrate dehydrogenase (NADP(+)) 1)
- IDH2 (isocitrate dehydrogenase (NADP(+)) 2)
- IGF1R (insulin like growth factor 1 receptor)
- IL10 (interleukin 10)
- INS (insulin)
- JAK1 (Janus kinase 1)
- JAK2 (Janus kinase 2)
- KIT (KIT proto-oncogene, receptor tyrosine kinase)
- KRAS (KRas proto-oncogene, GTPase)
- LYN (LYN proto-oncogene, Src family tyrosine kinase)
- MAG (myelin associated glycoprotein)
- MCL1 (MCL1 apoptosis regulator, BCL2 family member)
- MDM2 (MDM2 proto-oncogene)
- MECOM (MDS1 and EVI1 complex locus)
- MMUT (methylmalonyl-CoA mutase)
- MPL (MPL proto-oncogene, thrombopoietin receptor)
- MPO (myeloperoxidase)
- MTOR (mechanistic target of rapamycin kinase)
- MYB (MYB proto-oncogene, transcription factor)
- MYC (MYC proto-oncogene, bHLH transcription factor)
- MYH11 (myosin heavy chain 11)
- NF1 (neurofibromin 1)
- NPM1 (nucleophosmin 1)
- NRAS (NRAS proto-oncogene, GTPase)
- NRM (nurim)
- NUP98 (nucleoporin 98 and 96 precursor)
- PGP (phosphoglycolate phosphatase)
- PI3 (peptidase inhibitor 3)
- PML (PML nuclear body scaffold)
- PTGS2 (prostaglandin-endoperoxide synthase 2)
- PTPN11 (protein tyrosine phosphatase non-receptor type 11)
- PTPN6 (protein tyrosine phosphatase non-receptor type 6)
- RARA (retinoic acid receptor alpha)
- REN (renin)
- RUNX1 (RUNX family transcription factor 1)
- RUNX1T1 (RUNX1 partner transcriptional co-repressor 1)
- SCT (secretin)
- SRC (SRC proto-oncogene, non-receptor tyrosine kinase)
- STAT1 (signal transducer and activator of transcription 1)
- STAT3 (signal transducer and activator of transcription 3)
- SYK (spleen associated tyrosine kinase)
- TERT (telomerase reverse transcriptase)
- TET2 (tet methylcytosine dioxygenase 2)
- TF (transferrin)
- TFAP2A (transcription factor AP-2 alpha)
- TFAP2C (transcription factor AP-2 gamma)
- TG (thyroglobulin)
- TNF (tumor necrosis factor)
- TOP2A (DNA topoisomerase II alpha)
- TP53 (tumor protein p53)
- TTPA (alpha tocopherol transfer protein)
- VDR (vitamin D receptor)
- WT1 (WT1 transcription factor)
